# regulation of response to nutrient levels

Organism: Homo sapiens
Source: Harmonizome dataset GO Biological Process Annotations 2025
Set type: biological process
Association: gene-biological process associations from curated gene annotations
Measurement: association by literature curation

Any process that modulates the frequency, rate or extent of a response to nutrient levels. (Gene Ontology, GO_0032107)

Genes (7):
PRKCG, PRKAG1, PRKAG3, MT3, SNW1, PRKAG2, GHRL

Link: http://amigo.geneontology.org/amigo/term/GO:0032107
